Organism: Homo sapiens
Source: Enrichr library DisGeNET
Set type: genes associated with a disease
Resource: https://www.disgenet.org

Genes (832):
SDC1, TSHZ1, NCF2, MFGE8, SPEN, RARA, TAS2R64P, CXCR6, ZFHX3, TREM1, ITPR1, CP, VWF, NOX5, EPHB2, MEFV, NR1H3, MAPT, GAP43, AIMP2, NEDD8, RBM45, LRRTM3, CH25H, BCL2L2-PABPN1,
FBXO8, ATXN3, CHRM3, HSPA1A, ERBB2, NLRP12, RTN4, VDAC1, ERVK-24, TMEM176B, IAPP, FAP, FADS3, ROCK2, CD68, TNF, NFKB1, XK, SMUG1, STS, ADCYAP1, ETS2, MAPK14, TNFRSF1B, BNIP3,
VTN, APRT, ROCK1, KCNA3, CD36, ADAM9, BCL2, FOLH1, CHRNA4, PTGS1, CRTC1, PRKCA, NTN1, HSPD1, RIPK1, YWHAQ, GRM5, LPAL2, PSENEN, RNF19A, NPEPPS, BRCA1, DAPK2, LRRK2, IGL,
MVP, SESN2, AD11, AIF1, MMP12, RMDN1, S100A12, TMED10, FKBP4, TACSTD2, APBB1, RARB, NGB, UPK3B, MIR137, PRH2, CD40LG, SFTPC, TMEM59, SCG3, IL17A, ACHE, F2RL1, IL17D, SCFV,
SPAG11A, PRNP, NUDT11, RMDN2, ALB, SDF4, MBL2, NPTX1, SLC25A38, NFIA, SIRT1, SORCS1, LRP1, FCN2, CTNNA3, RAB7B, SRSF2, IRAK4, BACE2, CFB, NOTCH1, S100A8, LPA, C3AR1, LAMC2,
SERPINA13P, ITGAM, GIP, ESR2, DLGAP1, CDK5R1, CRHR1, SULF1, AMY1B, DES, NFIX, PTX3, HSD17B7, SAA@, PSEN1, TRPC6, LETMD1, SLC67A1, MBL3P, STAT3, ANO5, B2M, MARK2, UTRN, UBE2K,
MFAP1, NAT8B, IL6, CSTB, SPON1, APOB, CALHM1, ALOX5, PROS2P, MT-CO2, HTN3, ZEB2, TIMP1, HSP90B2P, AOC2, C5AR1, AKR1A1, SCT, ITPR3, QPCTL, PPIA, VPS35, PHB2, ANKS1B, GAPDH,
F3, ROS1, SLC30A3, ZDHHC13, LPL, HADH, NLRC4, QPCT, TPPP, TFF1, ERVK-19, SIRT3, RPAIN, CST5, IL1RN, IGF2R, BCHE, SNCA, HSP90AA1, BACE1-AS, UCHL1, NLRP3, MYOC, POPDC2, FSIP1,
GSN, CFLAR, HSPB6, CMKLR1, XBP1, CTSK, ERVK-7, CD177, CAMK4, FANCF, SERPINA1, EDNRA, POLB, ACO2, PCSK1N, BAS, HSD11B1, NOS2, GPC1, PLB1, SERPINF2, SARDH, EGR1, SYVN1, RXRA,
AMD1, SYBU, DEFB103B, TLR2, UQCRFS1, CYP46A1, MEGF10, PPP1R1B, IGKV1D-8, GTPBP3, IMMT, MPZ, BRS3, LAMA2, CR1, NRGN, ADAM10, RBP4, NAE1, GSTP1, GRAP2, USF1, DEFB103A, ADRA1A, CLSTN3,
MAG, S100A1, BBC3, DDIT3, ASCC1, CASP3, PLG, IL2, AATF, XPNPEP1, CTSD, ADD3, ALS3, HLA-C, EEF1B2P2, HDAC6, HSD17B10, ESCO1, BGN, TYRO3, POR, LYZ, DHCR24, AMD1P2, ACR,
NFE2L2, CYBB, ERBB4, ECE2, TPT1, EPHA3, CPE, IGF1R, MOK, P2RX7, GRK2, LUC7L3, FPR2, FBXO2, CISH, CEACAM5, NOTCH3, IGKV3D-15, ADI1, ECE1, MOG, CNR1, EGF, ABCA1, KCNH4,
PSMC2, OCA2, SIL1, HSPA14, DCN, IGKV3-20, BAG1, PMEL, ANXA5, NME8, NLRP1, ICAM1, SYNJ1, PPIB, MNAT1, RTN4R, SH2D1A, SOD2, NAT8, APBB2, PRKDC, UNC5C, TGFB1, PIK3CD, IL2RB,
PPARG, IGF1, GRM2, ATXN1, TLR9, NSF, MMP3, FMOD, MSRA, CASP1, PITX3, NFIB, USP9X, CX3CR1, CIDEC, CREB1, NEFL, GTF2H1, TRPM2, AGTR1, DCTN4, ADAM17, OCIAD2, TLR4, SOAT1,
PRH1, SNAP91, DPP10, GPR42, BSG, TAC1, ATP4A, APOC3, ABCB6, NCSTN, MAP2, PRKCE, SORT1, MMP14, CASP9, SLC7A10, CAT, KLK6, PLD3, GADD45GIP1, CD33, DDR1, CTNND2, NPC1, CRYAB,
PON1, CCL2, ELAVL2, NTF3, APOD, CRH, LILRB2, ERVK-21, HLA-DRB1, BCR, APAF1, PDK1, GFAP, HTRA1, NTSR1, LINC01672, APBA2, CDCA5, PLA2G1B, GRN, SEM1, SORL1, PYCARD, GGA3, CALB2,
MAZ, TPI1, CASP12, CIB1, MMEL1, IL18R1, POLA1, MIR375, P2RX4, DENR, LIFR, TREM2, ATXN7, OSMR, BMP6, CARTPT, RPSA, WNT1, DBN1, NOTCH4, SNCB, SCD, KCNIP4, ITGB2, IL1A,
SPAG11B, ERVK-25, ELK1, MICE, SST, GPNMB, RPS4X, HSPG2, MMP1, THY1, PFN1, C20orf181, PTGER2, INS, MT-CO1, AOC3, ACKR3, IL4, THOP1, CD44, VDR, HSPH1, ZDHHC12, XPR1, VCP,
STIP1, TXNRD2, CLCN3, APBA1, GRAMD4, IARS1, MYO18A, LOC643387, PPID, POLDIP2, FAS, ACE2, RIMS2, ADAP1, CRP, PPIF, SERPINE1, DDAH1, MMP13, APCS, CHI3L1, LHCGR, FOXO4, MAOB, MTMR11,
CASR, CNTF, MME, NUP62, CD14, BRCA2, KLC1, ERVK-18, NT5C, CXCR2, PPM1A, STOX1, DISC1, ADD1, SSTR4, CP20, DNAJC5, ARHGEF7, TRIP4, ELANE, NLGN1, IL13, RENBP, RMDN3, IDE,
PRDX5, IL1RAP, SOCS6, CD74, VAMP1, CUX1, GSTM3, GH1, S100A9, APH1A, PIN1, HPSE, MAPK3, MYOCD, PTPRC, NTRK2, TRPV4, SIGLEC7, LECT2, ADORA3, IRF6, CAV1, ABCC1, MARK4, VSNL1,
GAL, DPYD, SAA2, A2M, VEGFA, EHHADH, RANBP9, SERPINA3, CD19, PPARGC1A, SNX12, ERVK-9, IGKV2-29, PLA2G7, HHEX, GCHFR, CHAT, APOC2, P2RY2, BDNF, KRT3, ADRA2B, GCK, BECN1, EGFR,
CXCL8, SP1, HSPB3, SOD1, LRP5, IL22, HSPB8, RIPK3, EPO, C3, LPAR2, CLU, CETN1, AMY1C, SEMA6A, PDE5A, TNMD, HFE, PLA2G4A, PIK3CB, TAT, EPS15, ERVK-8, PLTP, LTBR,
SNAP25, HTT, MIR146A, KCNH8, MPO, PLAU, HSPA5, IL10, MAP3K5, CNR2, CDK5, IL1B, PIK3CA, LDLR, ATP12A, GCSAM, DNMT1, TNFRSF1A, ATCAY, S100B, FPR1, GAB2, TAS2R62P, INSR, QTRT1,
C1orf52, CD40, USP14, GDNF, FLT1, PSEN2, MEOX2, CYP24A1, FGA, DBA2, ENO2, TSPO, GSAP, AMY1A, SDS, EEA1, HP, CTSB, UBB, SLC26A3, GAA, BIN1, ACE, EDN1, CASP6,
APOA1, HSPB1, ITM2B, POT1, APOE, KHDRBS1, SOCS3, TOMM40, EPHA1, AGT, ESR1, GPSM2, PPARA, APP, HCLS1, SMPD1, CCL3, MSTN, UBC, DLG4, SAA1, RCAN1, MYCBP, LAMP1, PTGER4,
HOOK3, HSPA4, PTGS2, RAB7A, NFATC4, PLD1, PIK3CG, TYRP1, DDIT4, ACAT1, SLC52A1, NAGLU, NGF, DHX40, RYR3, CTSZ, RAB11A, CST2, DKK1, DECR1, GGA1, BHLHE22, NFIC, PHYHD1, GRIN2B,
HEXB, MAP2K1, AGER, PARP1, TTR, ST8SIA1, SELENOS, BACE1, CCR2, MATN1, TUBA8, PTPRA, IGF2, DYSF, DLX4, CST6, CEBPA, CXCL1, SUCLA2, REN, YBX1, LDHA, FUS, CALCA, FANCD2,
RRAS, PRRT2, STIM2, SERPINC1, ACAN, PLA2G2A, FOXO1, NRG1, IFN1@, MMP9, NR1H2, ABCA7, ABCB1, APLP1, SNCG, FCGRT, PYDC2, TYK2, DNM1, BMS1P20, SOCS7, MMP2, SDC2, POLD1, PICALM,
LEP, RER1, APOA4, OXA1L, SAFB, PSCA, DCAF1, SUMO4, E2F1, CYLD, ODAM, OLFM1, SYP, EBI3, NRXN2, PPP1CA, F2RL3, MLKL, CBLN4, MBP, ARC, TLR1, CDK1, VCAM1, NGFR,
TARDBP, RELN, GJA8, COL25A1, GSK3B, APOA2, MAPK8, EMG1, MMP24, DSTN, NPY, TDO2, HMOX1, PSIP1, RALBP1, NR1I2, WDHD1, KHSRP, SQSTM1, GAD1, HSF1, EFHD2, ATF4, TXN, UBQLN1,
CST3, ABCG1, CD47, MECP2, PLA2G6, ERVK-10, ABCC6, PAWR, IL12A, CHRFAM7A, CSF2, FKBP5, HSPB2, DAB1, LINC02210-CRHR1, PWAR4, CRK, LMNB1, PGRMC1, OGA, CD59, CAST, LRRC4, DYRK1A, PADI4,
CXCL12, MAPK1, HCRT, PRKN, CLDN7, IFNG, ITGAX, MCIDAS, DMD, HMGB1, IRS1, YWHAZ, FN1, OLR1, DNM1L, GLUL, PTGES3, PPP3R1, CRMP1, APLP2, FGF2, ABCA2, PDB1, TP53, NFATC2,
PITRM1, LRP2, TGFBI, EIF2AK4, SULF2, RPS27A, FRMD4A

Gene set: Amyloidosis
